Set: myocardium hypoplasia
Species: Mus musculus (genes given as human orthologs)
Database: Harmonizome dataset MPO Gene-Phenotype Associations
Description: underdevelopment or reduced size, usually due to a reduced number of cells, of the heart myocardium (Mammalian Phenotype Ontology, MP_0010500)
Link: http://www.informatics.jax.org/searches/Phat.cgi?id=MP:0010500
Set type: phenotype
Association: gene-phenotype associations from phenotyping studies of knockout mice
Measurement: association by various assays depending on phenotype

Genes (72):
- ADGRG6 (adhesion G protein-coupled receptor G6)
- AKAP13 (A-kinase anchoring protein 13)
- ANKRD17 (ankyrin repeat domain 17)
- ATE1 (arginyltransferase 1)
- ATP2A2 (ATPase sarcoplasmic/endoplasmic reticulum Ca2+ transporting 2)
- BMP10 (bone morphogenetic protein 10)
- BTAF1 (B-TFIID TATA-box binding protein associated factor 1)
- CALR (calreticulin)
- CSNK2A1 (casein kinase 2 alpha 1)
- DLL4 (delta like canonical Notch ligand 4)
- EP300 (EP300 lysine acetyltransferase)
- FADD (Fas associated via death domain)
- FBLN1 (fibulin 1)
- FENDRR (FOXF1 adjacent non-coding developmental regulatory RNA)
- FGF16 (fibroblast growth factor 16)
- FLRT2 (fibronectin leucine rich transmembrane protein 2)
- FOXH1 (forkhead box H1)
- FOXP1 (forkhead box P1)
- GATA4 (GATA binding protein 4)
- GATA5 (GATA binding protein 5)
- GRK2 (G protein-coupled receptor kinase 2)
- GYS1 (glycogen synthase 1)
- ITGAV (integrin subunit alpha V)
- JARID2 (jumonji and AT-rich interaction domain containing 2)
- JMJD6 (jumonji domain containing 6, arginine demethylase and lysine hydroxylase)
- JUP (junction plakoglobin)
- KDM6A (lysine demethylase 6A)
- KIF3A (kinesin family member 3A)
- LATS2 (large tumor suppressor kinase 2)
- MAP3K3 (mitogen-activated protein kinase kinase kinase 3)
- MAPK11 (mitogen-activated protein kinase 11)
- MAPK7 (mitogen-activated protein kinase 7)
- MECOM (MDS1 and EVI1 complex locus)
- MED1 (mediator complex subunit 1)
- MED24 (mediator complex subunit 24)
- MEF2C (myocyte enhancer factor 2C)
- MEGF8 (multiple EGF like domains 8)
- MEN1 (menin 1)
- MOSPD3 (motile sperm domain containing 3)
- MYCN (MYCN proto-oncogene, bHLH transcription factor)
- MYL7 (myosin light chain 7)
- NCOA6 (nuclear receptor coactivator 6)
- NODAL (nodal growth differentiation factor)
- NOTCH1 (notch receptor 1)
- NPRL3 (NPR3 like, GATOR1 complex subunit)
- NRG1 (neuregulin 1)
- NTF3 (neurotrophin 3)
- PDCD10 (programmed cell death 10)
- PDLIM3 (PDZ and LIM domain 3)
- PKP2 (plakophilin 2)
- PPARG (peroxisome proliferator activated receptor gamma)
- RBP4 (retinol binding protein 4)
- RBPJ (recombination signal binding protein for immunoglobulin kappa J region)
- RXRA (retinoid X receptor alpha)
- SHC1 (SHC adaptor protein 1)
- SLC8A1 (solute carrier family 8 member A1)
- SMYD1 (SET and MYND domain containing 1)
- TDG (thymine DNA glycosylase)
- TEAD1 (TEA domain transcription factor 1)
- TGFB2 (transforming growth factor beta 2)
- TGFBR3 (transforming growth factor beta receptor 3)
- TTN (titin)
- TXNRD2 (thioredoxin reductase 2)
- UBP1 (upstream binding protein 1)
- VEGFA (vascular endothelial growth factor A)
- WASF2 (WASP family member 2)
- WNK1 (WNK lysine deficient protein kinase 1)
- WT1 (WT1 transcription factor)
- XIRP2 (xin actin binding repeat containing 2)
- YWHAE (tyrosine 3-monooxygenase/tryptophan 5-monooxygenase activation protein epsilon)
- ZFP36L1 (ZFP36 like 1 zinc finger CCCH-type)
- ZFPM2 (zinc finger protein, FOG family member 2)
